Organism: Xenopus laevis
Source: Alliance of Genome Resources disease annotations
Evidence codes: IEA electronic annotation

Associated genes (1):
- setx.L (senataxin L homeolog): implicated via orthology, IEA based on SETX (Hsa)

Disease: amyotrophic lateral sclerosis type 4
An amyotrophic lateral sclerosis with juvenile onset that has material basis in mutation in the SETX gene on chromosome 9.
Identifier: DOID:0060196
Synonyms: ALS 4; ALS4; amyotrophic lateral sclerosis 4; dHMN with upper motor neuron signs; distal hereditary motor neuronopathy with pyramidal features; distal hereditary motor neuropathy with pyramidal features
Parent terms: is a Juvenile Amyotrophic Lateral Sclerosis
